Organism: Homo sapiens
Source: Harmonizome dataset HMDB Metabolites of Enzymes
Set type: metabolite
Association: protein-metabolite associations by manual literature curation
Measurement: association by literature curation

Genes (34):
- LIPF (lipase F, gastric type)
- MTTP (microsomal triglyceride transfer protein)
- LIPG (lipase G, endothelial type)
- APOA1 (apolipoprotein A1)
- DGAT1 (diacylglycerol O-acyltransferase 1)
- APOA5 (apolipoprotein A5)
- CPT1B (carnitine palmitoyltransferase 1B)
- APOB (apolipoprotein B)
- SLC27A1 (solute carrier family 27 member 1)
- MOGAT3 (monoacylglycerol O-acyltransferase 3)
- MOGAT2 (monoacylglycerol O-acyltransferase 2)
- P4HB (prolyl 4-hydroxylase subunit beta)
- APOA4 (apolipoprotein A4)
- LIPA (lipase A, lysosomal acid type)
- PNPLA4 (patatin like domain 4, phospholipase and triacylglycerol lipase)
- CES1 (carboxylesterase 1)
- CEL (carboxyl ester lipase)
- PNLIPRP2 (pancreatic lipase related protein 2 (gene/pseudogene))
- CETP (cholesteryl ester transfer protein)
- MGLL (monoglyceride lipase)
- DGAT2 (diacylglycerol O-acyltransferase 2)
- PNLIPRP1 (pancreatic lipase related protein 1)
- LIPC (lipase C, hepatic type)
- PNLIP (pancreatic lipase)
- PNPLA3 (patatin like domain 3, 1-acylglycerol-3-phosphate O-acyltransferase)
- MOGAT1 (monoacylglycerol O-acyltransferase 1)
- LPL (lipoprotein lipase)
- CPT1A (carnitine palmitoyltransferase 1A)
- APOE (apolipoprotein E)
- LIPE (lipase E, hormone sensitive type)
- APOC3 (apolipoprotein C3)
- CD36 (CD36 molecule (CD36 blood group))
- CPT2 (carnitine palmitoyltransferase 2)
- PLB1 (phospholipase B1)

Gene set: TG(18:2(9Z,12Z)/22:2(13Z,16Z)/22:4(7Z,10Z,13Z,16Z))
Link: http://www.hmdb.ca/metabolites/HMDB52702
